# ehlers-danlos syndrome

Organism: Homo sapiens
Source: Harmonizome dataset DISEASES Curated Gene-Disease Association Evidence Scores
Set type: disease
Association: gene-disease associations by integrating evidence from manual literature curation
Measurement: association by literature curation

A collagen disease and a monogenic disease that is characterized by extremely flexible joints, elastic skin, and excessive bruising caused by a heritable defect in collagen synthesis, which leads to marked healing difficulties. EDS has five cardinal signs, which may be present to some degree in all of the subtypes. These five cardinal signs are skin fragility, blood vessel fragility, skin hyperelasticity, joint hypermobility, and characteristic subcutaneous nodules. (Human Disease Ontology, DOID_13359)

Genes (14):
ADAMTS2, B3GALT6, B4GALT7, CHST14, COL1A1, COL1A2, COL3A1, COL5A1, COL5A2, DSE, FKBP14, PLOD1, SLC39A13, TNXB
